Organism: Homo sapiens
Source: ChEA3 tissue library, other lower GI
Content: genes co-expressed with the factor in samples of this tissue

Co-expressed genes (300):
GLS, DUSP16, STX3, LTA4H, GALC, NPTN, DENND5B, PPIP5K1, SLC35D1, MAF, HEPH, UGT8, ZNF189, CASK, NELL2, SLC7A7, REEP1, VPS35, GCNT1, CILK1, GIPC2, GATA6, LY75, ADD3, MYORG,
PRKG2, UNC5CL, ATP8A1, RP11-407N17.3, NBR1, HNF4A, TFEC, EPHX2, ENC1, F2RL1, ACVR1C, NHSL1, RAVER2, MTMR4, SUCLG2, LPGAT1, CAB39, FLRT3, EML4, IGSF3, SSX2IP, SMLR1, TEP1, MUC13, MYO7A,
GALNT1, OAT, SH3BGRL2, ATRN, FZD5, SLC2A2, CHPT1, PIK3CB, ISX, NET1, RNF128, SLC5A12, KLF3, PDE3A, RMND5A, SLCO4C1, CCNG1, ELOVL7, SPRY2, TJP2, NEO1, ACE2, GLCE, ATL2, MPP7,
CFTR, PLA2G12A, DENND11, ATP8B1, SNX2, ERAP1, B3GNT5, PRR5L, GOLIM4, PBLD, KBTBD11, MB21D2, AGXT2, MAN1A1, SESN1, SETD3, SULT1C2, TDRD7, GNS, ALDH18A1, SEMA6D, PLAGL2, ANKS4B, CPVL, COBLL1,
EEIG2, CLIC5, TDP2, CEBPG, USH1C, A1CF, MOB3B, LRATD1, ANO6, HECA, ATP6V1B2, C5, NEDD4L, PLD1, MUC17, SCG2, BMP5, TSPAN13, TNIK, RRAGD, PLOD2, CDH17, EPCAM, PKLR, VIL1,
PPARA, DYRK2, NCOA4, CACNA1E, SOX6, GUCY2C, BCL2L11, ABCB10, ARHGAP18, RPS6KA3, DAB1, TM9SF2, UGT3A1, MEP1A, UNC93A, OSBP2, RAG1, CLDN2, GAB1, NFKBIZ, CTNNB1, SLC18A1, ATP1B3, GCH1, USP12,
ADGRG4, LRPPRC, TRIM63, CPS1, CRACD, CCDC68, SEC24A, TBC1D1, PLCXD2, HMGCS1, PIEZO2, ARFGEF2, TOM1L1, AFG3L2, NR5A2, THRB, MYO5B, MACIR, ALS2, ALDH5A1, MTMR11, NDFIP2, APOB, VAPA, MED14,
LNX2, PON2, SLC46A3, ZSWIM5, KLHL13, BTNL8, BMP2K, IRF2BP2, SULT1B1, SCPEP1, IL22RA1, CCDC93, NR3C1, EGF, NCOA1, KLHDC2, SEMA6A, LIMA1, BTNL3, TSPAN3, PLA2G12B, BCL11B, CDS1, ASAH1, CAMK2D,
SPANXN3, CTNND1, POF1B, CROT, LGALS2, SMAD7, TMEM164, RAP1A, ACSS1, MYOM3, RNF19B, FMO4, DDC, TMT1B, AGFG1, POFUT1, SP1, ACOX1, ANKMY2, PIPOX, CRKL, SLC40A1, MAPK14, NIPAL1, SLC6A20,
KCTD3, ERLIN2, CLCN5, GALNT8, PAG1, PIK3C2B, FDX1, PLEKHH1, GK, ZNF827, ABCC2, PANK1, ERBB3, CDK8, RAB11FIP1, CPXM2, VSTM2B, CHP2, NKX1-2, SGMS1, SAP30L, RALB, TSC22D1, PANK3, CRYBG1,
OLFM3, RAPGEF5, SAMD5, MYO7B, DSG2, SCP2, TNFRSF11A, OTC, FAM135A, RBP2, NPNT, FMO1, NPY6RP, FCHSD2, PROX1, C1GALT1, MBNL3, PSEN1, RBM47, ST6GAL1, SLC39A5, MST1L, SLCO2B1, ELF1, SH3RF1,
KDM3A, EGLN1, CMTM4, STX7, PTK2B, CLRN3, GPR160, LRRC19, ESYT2, PELI2, TMEM45B, TRIM14, TMEM38B, FARP2, LCOR, CUBN, CCL25, FGFR3, XK, NMNAT3, RALGPS1, PAH, PLXDC2, NEUROD1, PFKFB2

Transcription factor: NFATC2 (nuclear factor of activated T cells 2)
